optic chiasma development
Danio rerio, ZFIN single-gene phenotypes, by affected structure or process

The developmental process pertaining to the progression of the optic chiasm from its initial formation to the mature structure. The process begins when the pathfinding of the axons of the developing optic nerve cause some axons to cross at the midline of the brain and ends when the axons are mature.

Identifier: GO:0061360
Synonyms: optic chiasm development
Parent terms: is a animal gross anatomical part developmental process; part of optic nerve development
Aspect: biological process

Genes whose perturbation gives this phenotype (2):
- cdh2 (cadherin 2, type 1, N-cadherin (neuronal)): (disrupted) cdh2<fr7/fr7> ZDB-PUB-020716-24
- slit2 (slit homolog 2 (Drosophila)): (disrupted) slit2<ipm1/ipm1> ZDB-PUB-210519-6; (disrupted) WT + MO1-slit2 ZDB-PUB-210519-6; (disrupted) slit2<ipm1/+> ZDB-PUB-210519-6
